Osteoblast Signaling WP238
Mus musculus, Enrichr library WikiPathways 2024 Mouse

Set type: genes taking part in a curated pathway
Resource: https://www.wikipathways.org/

Genes (10):
- Pth1r (parathyroid hormone 1 receptor)
- Pdgfrb (platelet derived growth factor receptor, beta polypeptide)
- Fgf23 (fibroblast growth factor 23)
- Pdgfra (platelet derived growth factor receptor, alpha polypeptide)
- Tnfsf11 (tumor necrosis factor (ligand) superfamily, member 11)
- Pth (parathyroid hormone)
- Bglap2 (bone gamma-carboxyglutamate protein 2)
- Slc17a2 (solute carrier family 17 (sodium phosphate), member 2)
- Col1a1 (collagen, type I, alpha 1)
- Tnfrsf11b (tumor necrosis factor receptor superfamily, member 11b (osteoprotegerin))
